Phenotype: increased circulating interleukin-12b level
Species: Mus musculus
Database: Mouse Genome Informatics, Mammalian Phenotype annotations of single-gene genotypes
Description: increase in the amount in the blood of the p40 cytokine subunit that is a component of both interleukin-12 and interleukin-23
Identifier: MP:0008647
Synonyms: increased circulating IL-12b level; increased circulating IL-12p40 level; increased circulating IL-23b level; increased circulating IL-23p40 level; increased circulating interleukin-12 beta chain level; increased circulating interleukin-12p40 level
Parent terms: is a increased circulating interleukin-12 level; is a abnormal circulating interleukin-12b level

Genes whose perturbation gives this phenotype (16):
- Smpdl3b (sphingomyelin phosphodiesterase, acid-like 3B): Smpdl3b<tm1a(EUCOMM)Wtsi>/Smpdl3b<tm1a(EUCOMM)Wtsi> PMID:26095358
- Rubcn (RUN domain and cysteine-rich domain containing, Beclin 1-interacting protein): Rubcn<em1Dgre>/Rubcn<em1Dgre> PMID:27096368
- Il27 (interleukin 27): Il27<tm1Lex>/Il27<tm1Lex> PMID:22981537
- Wdr41 (WD repeat domain 41): Wdr41<m1Btlr>/Wdr41<m1Btlr> PMID:30442666
- Siglech (sialic acid binding Ig-like lectin H): Siglech<tm1.1Ksat>/Siglech<tm1.1Ksat> PMID:22177923
- Timd4 (T cell immunoglobulin and mucin domain containing 4): Timd4<tm1Kuch>/Timd4<tm1Kuch> PMID:27096368
- Stat1 (signal transducer and activator of transcription 1): Stat1<tm1Dlv>/Stat1<tm1Dlv> PMID:12370359
- Cybb (cytochrome b-245, beta polypeptide): Cybb<tm1Din>/Cybb<tm1Din> PMID:27096368
- Nfil3 (nuclear factor, interleukin 3, regulated): Nfil3<tm1Pbro>/Nfil3<tm1Pbro> PMID:24442434
- Pip4k2c (phosphatidylinositol-5-phosphate 4-kinase, type II, gamma): Pip4k2c<tm1b(KOMP)Wtsi>/Pip4k2c<tm1b(KOMP)Wtsi> PMID:27313209
- Asah1 (N-acylsphingosine amidohydrolase 1): Asah1<tm1Medin>/Asah1<tm1Medin> PMID:23681708
- Tnfrsf10b (tumor necrosis factor receptor superfamily, member 10b): Tnfrsf10b<tm1Wnt>/Tnfrsf10b<tm1Wnt> PMID:15589175
- Smcr8 (Smith-Magenis syndrome chromosome region, candidate 8 homolog (human)): Smcr8<em2Btlr>/Smcr8<em2Btlr> PMID:30442666; Smcr8<em1Btlr>/Smcr8<em1Btlr> PMID:30442666
- Igtp (interferon gamma induced GTPase): Igtp<tm1Gvw>/Igtp<tm1Gvw> PMID:10639151
- Slamf6 (SLAM family member 6): Slamf6<tm1Dhow>/Slamf6<tm1Dhow> PMID:15879084
- Prdx5 (peroxiredoxin 5): Prdx5<tm1.1(KOMP)Vlcg>/Prdx5<tm1.1(KOMP)Vlcg> PMID:30044981
